trimethoprim
Homo sapiens, DSigDB

Evidence: approved drug, PubChem bioassay activity

Targets (7):
- CBX1 (chromobox 1): Potency 0.006 uM
- CYP1A2 (cytochrome P450 family 1 subfamily A member 2)
- CYP2C19 (cytochrome P450 family 2 subfamily C member 19)
- CYP2C9 (cytochrome P450 family 2 subfamily C member 9)
- CYP2D6 (cytochrome P450 family 2 subfamily D member 6 (gene/pseudogene))
- CYP3A4 (cytochrome P450 family 3 subfamily A member 4): Potency 12.5893 uM
- DHFR (dihydrofolate reductase): Ki 4.9 uM; Ki 19.07 uM; IC50 32.2 uM
